aplasia/hypoplasia of the radius
Homo sapiens, Harmonizome dataset HPO Gene-Disease Associations

A small/hypoplastic or absent/aplastic radius. (Human Phenotype Ontology, HP_0006501)

Link: http://compbio.charite.de/hpoweb/showterm?id=HP:0006501
Set type: phenotype
Association: gene-phenotype associations by mapping disease genes to disease phenotypes
Measurement: association by data aggregation

Genes (67):
- ATR (ATR checkpoint kinase)
- BRCA2 (BRCA2 DNA repair associated)
- BRIP1 (BRCA1 interacting DNA helicase 1)
- CCNQ (cyclin Q)
- CHD7 (chromodomain helicase DNA binding protein 7)
- CHN1 (chimerin 1)
- DHCR7 (7-dehydrocholesterol reductase)
- DHODH (dihydroorotate dehydrogenase (quinone))
- DLX3 (distal-less homeobox 3)
- EIF4A3 (eukaryotic translation initiation factor 4A3)
- ERCC4 (ERCC excision repair 4, endonuclease catalytic subunit)
- ESCO2 (establishment of sister chromatid cohesion N-acetyltransferase 2)
- EXT1 (exostosin glycosyltransferase 1)
- EXT2 (exostosin glycosyltransferase 2)
- FANCA (FA complementation group A)
- FANCB (FA complementation group B)
- FANCC (FA complementation group C)
- FANCD2 (FA complementation group D2)
- FANCE (FA complementation group E)
- FANCF (FA complementation group F)
- FANCG (FA complementation group G)
- FANCI (FA complementation group I)
- FANCL (FA complementation group L)
- FANCM (FA complementation group M)
- FGF10 (fibroblast growth factor 10)
- FGFR1 (fibroblast growth factor receptor 1)
- FGFR2 (fibroblast growth factor receptor 2)
- FGFR3 (fibroblast growth factor receptor 3)
- FKBP10 (FKBP prolyl isomerase 10)
- FLNB (filamin B)
- GDF5 (growth differentiation factor 5)
- GPC6 (glypican 6)
- HOXD13 (homeobox D13)
- IHH (Indian hedgehog signaling molecule)
- LMBR1 (limb development membrane protein 1)
- LRP4 (LDL receptor related protein 4)
- MIPOL1 (mirror-image polydactyly 1)
- MMP13 (matrix metallopeptidase 13)
- MMP9 (matrix metallopeptidase 9)
- MYH3 (myosin heavy chain 3)
- NIPBL (NIPBL cohesin loading factor)
- NPR2 (natriuretic peptide receptor 2)
- PALB2 (partner and localizer of BRCA2)
- PDE4D (phosphodiesterase 4D)
- PITX1 (paired like homeodomain 1)
- PRKAR1A (protein kinase cAMP-dependent type I regulatory subunit alpha)
- RAD51C (RAD51 paralog C)
- RBM10 (RNA binding motif protein 10)
- RBM8A (RNA binding motif protein 8A)
- RECQL4 (RecQ like helicase 4)
- RPL26 (ribosomal protein L26)
- RPS19 (ribosomal protein S19)
- SALL4 (spalt like transcription factor 4)
- SEMA3E (semaphorin 3E)
- SF3B4 (splicing factor 3b subunit 4)
- SHOX (SHOX homeobox)
- SLX4 (SLX4 structure-specific endonuclease subunit)
- TBX3 (T-box transcription factor 3)
- TBX5 (T-box transcription factor 5)
- TGFB1 (transforming growth factor beta 1)
- TNNI2 (troponin I2, fast skeletal type)
- TNNT3 (troponin T3, fast skeletal type)
- TPM2 (tropomyosin 2)
- TRIP11 (thyroid hormone receptor interactor 11)
- WNT7A (Wnt family member 7A)
- ZBTB16 (zinc finger and BTB domain containing 16)
- ZIC3 (Zic family zinc finger 3)
